Organism: Caenorhabditis elegans
Source: WormEnrichr library GO Molecular Function 2018
Set type: genes annotated to a Gene Ontology molecular function

Genes (13):
cam-1, ptc-2, dsh-1, ptc-1, lin-44, cwn-2, dsh-2, ptc-3, cwn-1, egl-20, mig-5, bbs-1, mom-2

Gene set: frizzled binding (GO:0005109)
